Organism: Canis lupus familiaris
Source: Gene Ontology annotations
Aspect: biological process
Evidence codes: IEA electronic annotation

Genes annotated directly (2):
- E2F7 (E2F transcription factor 7): involved in, IEA
- E2F8 (E2F transcription factor 8): involved in, IEA

GO term: positive regulation of DNA endoreduplication
Any process that activates or increases the frequency, rate or extent of DNA endoreduplication.
Identifier: GO:0032877
Synonyms: positive regulation of DNA endoreplication; positive regulation of DNA re-duplication; up regulation of DNA endoreduplication; up-regulation of DNA endoreduplication; upregulation of DNA endoreduplication
Parent terms: is a regulation of DNA endoreduplication; is a positive regulation of cell cycle process; is a positive regulation of DNA-templated DNA replication
Regulates: positively regulates DNA endoreduplication
